# S-adenosylmethionine biosynthetic process

Organism: Candida tropicalis MYA-3404
Source: Gene Ontology annotations
Aspect: biological process
Evidence codes: IEA electronic annotation

The chemical reactions and pathways resulting in the formation of S-adenosylmethionine, S-(5'-adenosyl)-L-methionine, an important intermediate in one-carbon metabolism.

Genes annotated directly (1):
- SAM2 (methionine adenosyltransferase): acts upstream of or within, IEA

Identifier: GO:0006556
Synonyms: S-adenosyl methionine biosynthesis; S-adenosyl methionine biosynthetic process; S-adenosylmethionine anabolism; S-adenosylmethionine biosynthesis; S-adenosylmethionine formation; S-adenosylmethionine synthesis
Parent terms: is a sulfur compound biosynthetic process; is a S-adenosylmethionine metabolic process
